Organism: Homo sapiens
Source: DGIdb

Targets (4):
- ADORA1 (adenosine A1 receptor): agonist; GuideToPharmacology
- ADORA2A (adenosine A2a receptor): agonist; GuideToPharmacology
- ADORA2B (adenosine A2b receptor): agonist; GuideToPharmacology
- ADORA3 (adenosine A3 receptor): agonist; GuideToPharmacology

Compound: BAY 60-6583
